# nuclear-transcribed mRNA catabolic process, exonucleolytic, 3'-5' (GO:0034427)

Organism: Saccharomyces cerevisiae
Source: YeastEnrichr library GO Biological Process 2018
Set type: genes annotated to a Gene Ontology biological process

Genes (17):
RRP45, RRP46, CSL4, SKI2, UPF3, NMD2, SKI6, SKI7, DIS3, RRP42, RRP40, RRP4, NAM7, SKI3, SKI8, MTR3, RRP43
